Organism: Xenopus tropicalis
Source: Gene Ontology annotations
Aspect: biological process
Evidence codes: IBA biological aspect of ancestor; IEA electronic annotation; ISS sequence or structural similarity

Genes annotated directly (5):
- hoxa9 (homeobox A9): involved in, IBA
- hoxb9 (homeobox B9): involved in, IBA
- hoxd9 (homeobox D9): involved in, IBA
- irx1 (iroquois homeobox 1): acts upstream of or within, ISS; IEA
- irx2 (iroquois homeobox 2): acts upstream of or within, ISS; IEA

Genes annotated directly: acts upstream of or within, IEA (4):
- irx3 (iroquois homeobox 3)
- irx4 (iroquois homeobox 4)
- irx5 (iroquois homeobox 5)
- mkx (mohawk homeobox)

Further genes annotated to more specific terms (1):
- hey1 (hes related family bHLH transcription factor with YRPW motif 1)

GO term: proximal/distal pattern formation
The regionalization process in which specific areas of cell differentiation are determined along a proximal/distal axis. The proximal/distal axis is defined by a line that runs from main body (proximal end) of an organism outward (distal end).
Identifier: GO:0009954
Parent terms: is a regionalization
Child terms with annotated genes: proximal/distal pattern formation involved in nephron development (2)
